Organism: Homo sapiens
Source: MSigDB 2026.2.Hs, GO cellular component

Members (13):
- OS9 (OS9 endoplasmic reticulum lectin)
- SYVN1 (synoviolin 1)
- HERPUD1 (homocysteine inducible ER protein with ubiquitin like domain 1)
- SEL1L (SEL1L adaptor subunit of SYVN1 ubiquitin ligase)
- ELOB (elongin B)
- USP33 (ubiquitin specific peptidase 33)
- HDAC6 (histone deacetylase 6)
- UBE2J1 (ubiquitin conjugating enzyme E2 J1)
- VCP (valosin containing protein)
- ERLEC1 (endoplasmic reticulum lectin 1)
- MARCHF6 (membrane associated ring-CH-type finger 6)
- PLAA (phospholipase A2 activating protein)
- FAM8A1 (family with sequence similarity 8 member A1)

Gene list: GOCC_CYTOPLASMIC_UBIQUITIN_LIGASE_COMPLEX
cytoplasmic ubiquitin ligase complex
Exact source: GO:0000153
